Organism: Homo sapiens
Source: BloodGen3 blood transcription modules
Method: co-expression across 16 blood transcriptome conditions

Genes (53):
- SELENOF
- ADD3 (adducin 3)
- AFG2B (AAA ATPase AFG2B)
- AKTIP (AKT interacting protein)
- ANKRD17 (ankyrin repeat domain 17)
- ANXA1 (annexin A1)
- ANXA7 (annexin A7)
- CDC42SE2 (CDC42 small effector 2)
- CDV3 (CDV3 homolog)
- CITED2 (Cbp/p300 interacting transactivator with ED-rich tail 2)
- CLPX (caseinolytic mitochondrial matrix peptidase chaperone subunit X)
- CNBP (CCHC-type zinc finger nucleic acid binding protein)
- COPB1 (coat protein complex I subunit beta 1)
- CSNK2A1 (casein kinase 2 alpha 1)
- CTR9 (CTR9 component of Paf1/RNA polymerase II complex)
- CUL4A (cullin 4A)
- CUTC (cutC copper transporter)
- DDX17 (DEAD-box helicase 17)
- ETF1 (eukaryotic translation termination factor 1)
- FDFT1 (farnesyl-diphosphate farnesyltransferase 1)
- FNDC3A (fibronectin type III domain containing 3A)
- GALNT10 (polypeptide N-acetylgalactosaminyltransferase 10)
- GNG2 (G protein subunit gamma 2)
- ING2 (inhibitor of growth family member 2)
- LOC151579
- LOC653377
- MAT2B (methionine adenosyltransferase 2 non-catalytic beta subunit)
- MFF (mitochondrial fission factor)
- MORF4L1 (mortality factor 4 like 1)
- NCOA3 (nuclear receptor coactivator 3)
- NPTN (neuroplastin)
- PDS5B (PDS5 cohesin associated factor B)
- PNPLA8 (patatin like domain 8, phospholipase A2)
- PPP4R3B (protein phosphatase 4 regulatory subunit 3B)
- PRPF18 (pre-mRNA processing factor 18)
- PSMD6 (proteasome 26S subunit, non-ATPase 6)
- RBM7 (RNA binding motif protein 7)
- RHOA (ras homolog family member A)
- RPL36AL (ribosomal protein L36a like)
- SARAF (store-operated calcium entry associated regulatory factor)
- SH3BGRL (SH3 domain binding glutamate rich protein like)
- SLC36A4 (solute carrier family 36 member 4)
- SRP14P1 (SRP14 pseudogene 1)
- SUMO1P3 (SUMO1 pseudogene 3)
- TAF7 (TATA-box binding protein associated factor 7)
- TIAL1 (TIA1 cytotoxic granule associated RNA binding protein like 1)
- TLK1 (tousled like kinase 1)
- UBR5 (ubiquitin protein ligase E3 component n-recognin 5)
- UGP2 (UDP-glucose pyrophosphorylase 2)
- VBP1 (VHL binding protein 1)
- XPR1 (xenotropic and polytropic retrovirus receptor 1)
- ZNF613 (zinc finger protein 613)
- ZNF700 (zinc finger protein 700)

Module: M15.5 Protein modification
Module aggregate: A5
